Phenotype: normal attachment of spindle microtubules to kinetochore during meiosis I
Species: Schizosaccharomyces pombe
Database: PomBase single-locus phenotype annotations
Description: A cellular process phenotype in which the attachment of spindle microtubules to the kinetochore during the first meiotic nuclear division is normal (i.e. indistinguishable from wild type).
Identifier: FYPO:0006426
Synonyms: normal attachment of spindle microtubules to kinetochore during first meiotic nuclear division; normal attachment of spindle microtubules to kinetochore involved in homologous chromosome segregation; normal attachment of spindle microtubules to meiosis I kinetochore; normal kinetochore mono-orientation at meiosis I; normal sister kinetochore mono-orientation
Parent terms: is a normal attachment of spindle microtubules to kinetochore; is a normal cell cycle process

Genes whose perturbation gives this phenotype (1):
- skp1 (SCF ubiquitin ligase complex subunit Skp1): skp1-A7 (amino_acid_mutation, Not assayed or wild type, microscopy) PMID:22292001
